enterocele
Mus musculus, Rat Genome Database disease ontology annotations

A prolapse of female genital organ that is characterized by the descent of a peritoneal sac containing small bowel into the rectovagnial space causing a bulge in the posterior vaginal wall.

Identifier: DOID:1283
Synonyms: hernia; hernias
Parent terms: is a prolapse of female genital organ; is a rectal disease; is a Anatomical Pathological Conditions
Child terms with annotated genes: meningocele (6); Incisional Hernia (1); Encephalocele (29); Abdominal Hernia (130); Diaphragmatic Hernia (153)
Evidence codes: IMP mutant phenotype; ISO sequence orthology

Genes annotated directly (18):
- Abca4 (ATP-binding cassette, sub-family A member 4): ISO from ClinVar PMID:11017087
- Ahcy (S-adenosylhomocysteine hydrolase): ISO from ClinVar PMID:19177456
- Aldh18a1 (aldehyde dehydrogenase 18 family, member A1): ISO PMID:26320891
- Arid1b (AT-rich interaction domain 1B): ISO from ClinVar PMID:10361086
- Asxl3 (ASXL transcriptional regulator 3): ISO from ClinVar PMID:25741868
- Ecel1 (endothelin converting enzyme-like 1): ISO from ClinVar PMID:23236030
- Efemp1 (epidermal growth factor-containing fibulin-like extracellular matrix protein 1): IMP PMID:17872905
- Ercc6 (excision repair cross-complementing rodent repair deficiency, complementation group 6): ISO from ClinVar PMID:10767341
- Gnptab (N-acetylglucosamine-1-phosphate transferase, alpha and beta subunits): ISO from ClinVar PMID:16199547
- Ids (iduronate 2-sulfatase): ISO from ClinVar PMID:10215411
- Med13l (mediator complex subunit 13-like): ISO from ClinVar PMID:25741868
- Mks1 (MKS transition zone complex subunit 1): ISO from ClinVar PMID:16415886
- Polg (polymerase (DNA directed), gamma): ISO from ClinVar PMID:11555352
- Syt2 (synaptotagmin II): ISO from ClinVar PMID:25192047
- Trio (triple functional domain (PTPRF interacting)): ISO from ClinVar PMID:10652265
- Trpm4 (transient receptor potential cation channel, subfamily M, member 4): ISO from ClinVar PMID:21887725
- Tspear (thrombospondin type laminin G domain and EAR repeats): ISO from ClinVar PMID:22678063
- Usp9x (ubiquitin specific peptidase 9, X chromosome): ISO from ClinVar PMID:25741868

Genes annotated directly: ISO from ClinVar (8):
- Actb (actin, beta)
- Foxp1 (forkhead box P1)
- Ift140 (intraflagellar transport 140)
- Kmt2e (lysine (K)-specific methyltransferase 2E)
- Myh9 (myosin, heavy polypeptide 9, non-muscle)
- Nfix (nuclear factor I/X)
- Pik3ca (phosphatidylinositol-4,5-bisphosphate 3-kinase catalytic subunit alpha)
- Porcn (porcupine O-acyltransferase)

Further genes annotated to more specific terms (280):
Wwox, Tprkb, Foxf1, Nup133, Uchl1, Slc2a10, Lztr1, Pqbp1, Mtor, Ccl2, Fgfr1, Scnn1a, Pigl, Ehmt1, Gli3, Yrdc, Ogt, Fras1, Zfp592, Kif14, Plod1, Nr2f2, Igf2, Sox11, Fer,
Setd5, Set, Ptgir, Hoxa5, Kcna2, Zbtb16, Ace, Ocrl, Sod2, Pls3, Pcsk5, Hbb-b1, Tnf, Nsd1, Il6, Mecp2, Igf1r, Sox7, Kcnb1, Nos2, Ipo8, Nkx2-1, Pak2, Sin3a, Grin2b,
Ndst1, Pmm2, Fgf2, Fto, Col3a1, Armc9, Kif7, Tgfbr2, Fbxl4, Fbn1, Igf2r, Igf1, Trps1, Osgep, Sall1, Dll3, Cc2d2a, Rlig1, Kat6b, Pax3, Irak1, Utp20, Nppa, Agtr2, Des,
Smarcc2, Tgfb1, Rere, Htra1, Hoxb3, Kit, Slc12a2, Morc2a, Tnxb, Frem1, Kmt2d, Idua, Dnmt1, Fgfrl1, Slc6a1, Eln, Wdr4, Arid2, Ehmt2, Ccn2, Fat4, Trip12, Cbl, Mettl23, Rad21,
Edn1, Ednra, Aqp5, Atp7a, Rhoa, Tmem107, Slc19a2, Syngap1, Ryr1, Hmgn2, Kif1a, Sftpa1, Wdr44, Cemip2, B9d2, Slc19a1, Slc6a4, Erf, Pigq, Met, Ugp2, Add1, Gata6, Megf8, Trpv4,
Slc16a2, Afg3l2, Pim1, Stat3, Zfpm2, Aldh1a2, Vcam1, mt-Co1, Cdx2, Ift172, Pdgfra, Ezh1, Wt1, Eng, Aff2, Cul4b, Kcna1, Smc3, Sftpc, Alx4, Foxc2, Map2k1, Zswim6, Gon7, Chd7,
Nono, Mid1, Vangl1, Szt2, Pik3r1, Pik3r2, Kcnma1, Neb, Wnt11, Pprc1, Tbx1, Clcn4, Stra6, Igfbp5, Abl1, Celsr1, Fgfr2, Smarca4, Cdk8, Thra, Kmt5b, Myh7, mt-Tl1, Nos3, Agt,
Pgm1, Pitx2, Cftr, Pibf1, Cplane1, Ccdc40, Ednrb, Col18a1, Agtr1b, Tgfb2, Bmp4, Icam1, Naa15, Atrx, Gata4, Ddx3x, Actl6a, Cep290, Mn1, Ltbp4, Tmem67, Slit2, Brpf1, Ube2a, Abcc9,
Fgd1, Mesp2, Tmem218, Robo4, Scnn1b, Rpgrip1l, Vegfa, Mpo, Rlim, Fgf18, Slit3, Ghsr, Kcnq5, Traf7, B9d1, Trp53rka, Nup107, Insr, Myod1, Rin2, Frmpd4, Kmt2a, Frem2, Lcn2, Notch3,
Skic3, Myrf, Agtr1a, Htr2a, Epo, Ptger1, Taf1, Chrna7, Ptch1, Sox9, Otogl, Arid1a, Nipbl, Notch2, Rxra, Cpt2, Foxa2, Fbn2, Ep300, Wdr73, Col5a1, Dnai3, Bap1, Col1a2, Tmem216,
Vps13b, Kdm5b, Lage3, Pcgf2, Sod1, Lrp1, Tmem17, Tctn1, Lrp2, Pogz, Dmd, Sos1, Qars1, Cic, Hnf1a, Pdcd10, Stag2, Thrb, Gja1, Slc26a3, Sftpb, Col1a1, Igfbp3, Msx2, Ski,
Setd2, Huwe1, Tctn2, Atn1, Tnrc6b
